Organism: Homo sapiens
Source: Harmonizome
Significance values for all gene-SNP pairs testing likelihood that SNP affects gene expression

HSDL2 (chr9_112409746_A_C_b38; SNP on Chromosome 9 (Genotype Tissue Expression, rs62569982))
HTR6 (chr1_19688334_T_C_b38; SNP on Chromosome 1 (Genotype Tissue Expression, rs7543480))
TAPBPL (chr12_6460817_C_T_b38; SNP on Chromosome 12 (Genotype Tissue Expression, rs2243977))
ADRA1A (chr8_26840530_A_C_b38; SNP on Chromosome 8 (Genotype Tissue Expression, rs1079078))
TAS2R43 (chr12_11118943_C_T_b38; SNP on Chromosome 12 (Genotype Tissue Expression, rs1817044))
RARRES2, LRRC61 (chr7_150333874_T_C_b38; SNP on Chromosome 7 (Genotype Tissue Expression, rs11773351))
VLDLR (chr9_2400144_T_C_b38; SNP on Chromosome 9 (Genotype Tissue Expression, rs2210399))
WDR6 (chr3_48978623_A_G_b38; SNP on Chromosome 3 (Genotype Tissue Expression, rs7621015))
LZTS1 (chr8_20265570_T_C_b38; SNP on Chromosome 8 (Genotype Tissue Expression, rs11204107))
TRMT61B (chr2_28864948_C_A_b38; SNP on Chromosome 2 (Genotype Tissue Expression, rs55785599))
MAOA (chrX_43693955_C_T_b38; SNP on Chromosome X (Genotype Tissue Expression, rs909525))
CDK7 (chr5_69195512_C_T_b38; SNP on Chromosome 5 (Genotype Tissue Expression, rs17271735))
NBPF26 (chr1_120333552_C_T_b38; SNP on Chromosome 1 (Genotype Tissue Expression, rs1553235811))
SCTR (chr2_119436170_G_C_b38; SNP on Chromosome 2 (Genotype Tissue Expression, rs2587659))
SERINC5 (chr5_80203842_G_C_b38; SNP on Chromosome 5 (Genotype Tissue Expression, rs13354808))
GGH (chr8_63028403_C_T_b38; SNP on Chromosome 8 (Genotype Tissue Expression, rs3780129))
STK32B (chr4_5438081_T_A_b38; SNP on Chromosome 4 (Genotype Tissue Expression, rs1004374))
GCC2 (chr2_108427505_C_G_b38; SNP on Chromosome 2 (Genotype Tissue Expression, rs4271731))
EFHC2 (chrX_44341854_T_C_b38; SNP on Chromosome X (Genotype Tissue Expression, rs5906928))
ENO1 (chr1_8870310_T_C_b38; SNP on Chromosome 1 (Genotype Tissue Expression, rs2781060))
ADAMTS18 (chr16_77357217_C_T_b38; SNP on Chromosome 16 (Genotype Tissue Expression, rs1392609))
ZCCHC9 (chr5_81269361_C_G_b38; SNP on Chromosome 5 (Genotype Tissue Expression, rs62365031))
NDUFA10 (chr2_240008647_T_C_b38; SNP on Chromosome 2 (Genotype Tissue Expression, rs3792087))
STK39 (chr2_168130830_C_T_b38; SNP on Chromosome 2 (Genotype Tissue Expression, rs6721521))
TMBIM1 (chr2_218295047_G_A_b38; SNP on Chromosome 2 (Genotype Tissue Expression, rs1399132))
MPHOSPH6 (chr16_82167142_C_T_b38; SNP on Chromosome 16 (Genotype Tissue Expression, rs7200628))
CSH2, FTSJ3, DDX42 (chr17_63863441_C_T_b38; SNP on Chromosome 17 (Genotype Tissue Expression, rs4058053))
ADTRP (chr6_11753973_C_T_b38; SNP on Chromosome 6 (Genotype Tissue Expression, rs2235409))
MMP26 (chr11_4907050_C_T_b38; SNP on Chromosome 11 (Genotype Tissue Expression, rs12225064))
PPP2CB (chr8_30812874_G_T_b38; SNP on Chromosome 8 (Genotype Tissue Expression, rs4733201))

Collection: GTEx eQTL 2025
